Disease: Pustular pyoderma gangrenosum
Species: Homo sapiens
Database: Orphanet rare diseases and associated genes
Description: A rare subtype of pyoderma gangrenosum characterized by multiple painful, sterile pustules with a surrounding erythematous halo, predominantly occurring on the trunk and extensor surfaces of the limbs, and potentially persisting for months. Histopathology shows a dermal neutrophilic infiltrate and subcorneal neutrophilic micropustules. The condition is commonly associated with inflammatory bowel disease.
Identifier: ORPHA:538866
Parent terms: is a Pyoderma gangrenosum

Associated genes (1):
- PTPN6 (protein tyrosine phosphatase non-receptor type 6): disease-causing germline mutation(s), PMID:21406173
